Organism: Homo sapiens
Source: GeneSigDB
Tissue: Head and Neck Cancer
Study organism: Human
Platform: affy_HG-U95A
Source paper: PMID 12874079, Table3b1

Genes (37):
EMP1, TFRC, PTPRC, CH25H, PKMYT1, PVR, SLC67A1-AS, ITGB4, CD8A, AURKB, DUSP5, PCDH1, SLC39A6, LDLR, ITPR3, TPBG, TK1, ENPP2, ITGA3, HS3ST1, MGST2, SERPINH1, PFN2, BTNL3, MAL,
DHRS3, ITGA6, TGFBI, RND3, ZNF185, DUSP1, ITPR2, EPHA2, SELENBP1, LILRB1, MET, INPP4A

Signature: HeadandNeck_Sok03_40genes
Table 3b. Gene Descriptions of HNSCCA(head and neck squamous cell carcinomas)-related genes with P<.001 Membrane Protein
